GO term: GID complex
Species: Caenorhabditis elegans
Database: Gene Ontology annotations
Description: A protein complex with ubiquitin ligase activity that, in Saccharomyces cerevisiae, is involved in proteasomal degradation of fructose-1,6-bisphosphatase (FBPase) and phosphoenolpyruvate carboxykinase during the transition from gluconeogenic to glycolytic growth conditions. It appears to play a broader role in cellular homeostasis and development in other species.
Identifier: GO:0034657
Synonyms: C-terminal to LisH complex; CTLH complex
Parent terms: is a ubiquitin ligase complex
Aspect: cellular component
Evidence codes: IBA biological aspect of ancestor

Genes annotated directly (3):
- gid-2 (RING-Gid-type domain-containing protein): part of, IBA
- gid-7 (CTLH domain-containing protein;WD_REPEATS_REGION domain-containing protein): part of, IBA
- maea-1 (E3 ubiquitin-protein transferase MAEA): part of, IBA
